Organism: Mus musculus
Source: Alliance of Genome Resources disease annotations
Evidence codes: IEA electronic annotation

Associated genes (1):
- Csnk1d (casein kinase 1, delta): implicated via orthology, IEA based on CSNK1D (Hsa)

Disease: advanced sleep phase syndrome 2
An advanced sleep phase syndrome that has material basis in heterozygous mutation in the CSNK1D gene on chromosome 17q25.
Identifier: DOID:0110012
Synonyms: familial advanced sleep phase syndrome 2; FASPS2
Parent terms: is a advanced sleep phase syndrome
